Organism: Candida albicans SC5314
Source: Gene Ontology annotations
Aspect: molecular function
Evidence codes: IBA biological aspect of ancestor; IEA electronic annotation

Genes annotated directly (2):
- CAALFM_C209970CA (uncharacterized protein): enables, IEA
- SOL3: enables, IBA

GO term: 6-phosphogluconolactonase activity
Catalysis of the reaction: 6-O-phosphono-D-glucono-1,5-lactone + H2O = 6-phospho-D-gluconate + H+.
Identifier: GO:0017057
Parent terms: is a carboxylic ester hydrolase activity
